Phenotype: forebrain hypoplasia
Species: Mus musculus
Database: Mouse Genome Informatics, Mammalian Phenotype annotations of single-gene genotypes
Description: decrease in the number of normal cells in normal arrangement in the forebrain, typically resulting in decreased size
Identifier: MP:0000784
Synonyms: hypoplastic forebrain; prosencephalon hypoplasia
Parent terms: is a decreased forebrain size

Genes whose perturbation gives this phenotype (24):
- Erf (Ets2 repressor factor): Erf<tm1Gmav>/Erf<tm1Gmav> PMID:17502352
- Pgap1 (post-GPI attachment to proteins 1): Pgap1<m1Nisw>/Pgap1<m1Nisw> PMID:23213481
- Setd2 (SET domain containing 2): Setd2<tm1Zhch>/Setd2<tm1Zhch> PMID:20133625
- Ctnnb1 (catenin beta 1): Ctnnb1<Bfc>/Ctnnb1<+> PMID:21228006
- Axin1 (axin 1): Axin1<Fu-Tg1>/Axin1<Fu-Tg1> PMID:8536979
- Lhx2 (LIM homeobox protein 2): Lhx2<tm1Dra>/Lhx2<tm1Dra> PMID:9247336
- Xpnpep1 (X-prolyl aminopeptidase (aminopeptidase P) 1, soluble): Xpnpep1<Gt(S22-1B1)Sor>/Xpnpep1<Gt(S22-1B1)Sor> PMID:23131567
- Nr2e1 (nuclear receptor subfamily 2, group E, member 1): Nr2e1<frc>/Nr2e1<frc> PMID:11997145
- Tulp3 (TUB like protein 3): Tulp3<tm1Jng>/Tulp3<+> PMID:11406614
- Pign (phosphatidylinositol glycan anchor biosynthesis, class N): Pign<m1Nisw>/Pign<m1Nisw> PMID:23213481
- Lrp6 (low density lipoprotein receptor-related protein 6): Lrp6<Gw>/Lrp6<Gw> PMID:21228006
- Hsd17b7 (hydroxysteroid (17-beta) dehydrogenase 7): Hsd17b7<tm1Mpo>/Hsd17b7<tm1Mpo> PMID:20185768
- Ppil1 (peptidylprolyl isomerase (cyclophilin)-like 1): Ppil1<em3Jgg>/Ppil1<em3Jgg> PMID:33220177
- Arnt (aryl hydrocarbon receptor nuclear translocator): Arnt<tm1Oha>/Arnt<tm1Oha> PMID:9398442
- Lias (lipoic acid synthetase): Lias<nehe>/Lias<nehe> PMID:20450902
- Mtor (mechanistic target of rapamycin kinase): Mtor<flat>/Mtor<flat> PMID:10079223
- Ccnf (cyclin F): Ccnf<tm1.1Sje>/Ccnf<tm1.1Sje> PMID:14993286
- Arid1a (AT-rich interaction domain 1A): Arid1a<m1Mag>/Arid1a<m1Mag> PMID:23129809
- Ttc21b (tetratricopeptide repeat domain 21B): Ttc21b<aln>/Ttc21b<aln> PMID:31730647
- Otx2 (orthodenticle homeobox 2): Otx2<tm12.1Asim>/Otx2<tm11Asim> PMID:24234651
- Cycs (cytochrome c, somatic): Cycs<tm1Mak>/Cycs<tm1Mak> PMID:15907471
- Phgdh (3-phosphoglycerate dehydrogenase): Phgdh<tm1.1Shfu>/Phgdh<tm1.1Shfu> PMID:14645240
- Hspa5 (heat shock protein family A (Hsp70) member 5): Hspa5<baffled>/Hspa5<baffled> PMID:22821687
- Mboat7 (membrane bound O-acyltransferase domain containing 7): Mboat7<tm1Arai>/Mboat7<tm1Arai> PMID:23097495
